# PMC3702285-cddis2013211x6.pdf-300-TPRX1 TPRX1

Organism: Homo sapiens
Source: Enrichr library Rummagene transcription factors
Set type: gene sets mined from supplementary tables of open-access papers
Resource: https://rummagene.com/

Genes (43):
AHRR, ALAS1, ALOXE3, ARF5, BIVM, CAV1, CBLL1, CBLL2, COMT, COTL1, DDA1, DDR2, EN2, EVL, GFER, GPR25, HMOX1, IL6, IMMP1L, KIF3C, LAT, LUM, MAPK8IP3, MAPKBP1, MPP4,
MYO18A, NAPG, NDOR1, NECTIN2, NNMT, PBRM1, POLR3K, PPP1CC, PROKR1, RBBP4, RIPK1, RPL21, SEC63, SNRPD3, STX16, TM6SF2, TUBGCP2, ZMYND8

Study: PMC3702285
